echovirus
Homo sapiens, Harmonizome dataset GeneRIF Biological Term Annotations

Set type: biological term
Association: gene-biological term associations from literature-supported statements describing functions of genes
Measurement: association by literature curation

Genes (9):
- CD55 (CD55 molecule (Cromer blood group))
- CLTC (clathrin heavy chain)
- CXADR (CXADR cell adhesion molecule)
- ITGA2 (integrin subunit alpha 2)
- ITGB1 (integrin subunit beta 1)
- PRKCA (protein kinase C alpha)
- PRKCE (protein kinase C epsilon)
- RAB7A (RAB7A, member RAS oncogene family)
- VIM (vimentin)
